GO term: negative regulation of macrophage inflammatory protein 1 alpha production
Species: Macaca mulatta
Database: Gene Ontology annotations
Description: Any process that stops, prevents, or reduces the frequency, rate, or extent of production of macrophage inflammatory protein 1 alpha.
Identifier: GO:0071641
Synonyms: negative regulation of CCL3 production; negative regulation of chemokine (C-C motif) ligand 3 production; negative regulation of MIP-1a production
Parent terms: is a negative regulation of chemokine production; is a regulation of macrophage inflammatory protein 1 alpha production
Regulates: negatively regulates macrophage inflammatory protein-1 alpha production
Aspect: biological process
Evidence codes: IEA electronic annotation

Genes annotated directly (2):
- MEFV (MEFV innate immunity regulator, pyrin): involved in, IEA
- ARG2 (arginase 2): involved in, IEA
